WAY-380407
Homo sapiens, Probes & Drugs

Targets (4):
- FFP: biochemical pActivity 4.65
- HTT (huntingtin): biochemical pActivity 6.2
- LMNA (lamin A/C): biochemical pActivity 4.45
- NPSR1 (neuropeptide S receptor 1): biochemical pActivity 4.8
